AC005523.2
Homo sapiens, miEAA, NPInter mature

microRNAs (30):
- hsa-miR-22-3p
- hsa-miR-485-3p
- hsa-miR-151a-3p
- hsa-miR-493-5p
- hsa-miR-199b-5p
- hsa-miR-6893-3p
- hsa-miR-204-3p
- hsa-miR-199a-5p
- hsa-miR-708-3p
- hsa-miR-551b-5p
- hsa-miR-299-3p
- hsa-miR-217-5p
- hsa-miR-151b
- hsa-miR-29a-5p
- hsa-miR-212-5p
- hsa-miR-6088
- hsa-miR-615-3p
- hsa-miR-29b-2-5p
- hsa-miR-551a
- hsa-miR-28-3p
- hsa-miR-1251-5p
- hsa-miR-143-3p
- hsa-miR-324-3p
- hsa-miR-4770
- hsa-miR-3139
- hsa-miR-211-3p
- hsa-miR-6866-3p
- hsa-miR-582-3p
- hsa-miR-1197
- hsa-miR-3129-5p
